Organism: Schizosaccharomyces pombe
Source: Gene Ontology annotations
Aspect: molecular function
Evidence codes: IBA biological aspect of ancestor; IEA electronic annotation; IGI genetic interaction; IMP mutant phenotype

Genes annotated directly (1):
- ura4: enables, IMP PMID:23555823; IGI with UniProtKB:P08244 PMID:2834100; IEA; IBA

GO term: orotidine-5'-phosphate decarboxylase activity
Catalysis of the reaction: H+ + orotidine 5'-phosphate = CO2 + UMP.
Identifier: GO:0004590
Parent terms: is a carboxy-lyase activity
